Disease: Adult Acute Lymphocytic Leukemia
Species: Homo sapiens
Database: DisGeNET, curated associations
UMLS: C0751606
Class: Neoplastic Process

Associated genes (4):
- CDKN2A (cyclin dependent kinase inhibitor 2A): score 0.40; GENOMICS_ENGLAND; 1 papers
- IKZF1 (IKAROS family zinc finger 1): score 0.40; GENOMICS_ENGLAND; 0 papers
- NOTCH1 (notch receptor 1): score 0.35; GENOMICS_ENGLAND; 1 papers
- FBXW7 (F-box and WD repeat domain containing 7): score 0.31; GENOMICS_ENGLAND; 0 papers
